Organism: Drosophila melanogaster
Source: GTRD 18.06 (part 2 of 2)
Method: at least one ChIP-seq meta-cluster of the factor in the promoter, -1000 to +100 bp from the transcription start site

Bound genes, continued:
galectin, Galk, galla-1, galla-2, Galphai, Galphaq, Galt, gammaSnap1, gammaTub37C, Gapdh1, Gapvd1, Gar1, GatA, GatB, gbb, Gbeta13F, Gbeta5, Gbeta76C, GC1, gce, Gclm, GCS1, GCS2alpha, GCS2beta, Gdap1,
Gdap2, Gdh, gdl, Ge-1, GEFmeso, Gem2, Gem3, geminin, Gen, Gfat2, gfzf, Gga, Ggt-1, gig, Gint3, Gip, Girdin, Git, Gk1, Gk2, GLaz, GlcAT-I, GlcAT-P, GlcAT-S, GlcT,
Gld, glec, Gli, GlnRS, glo, Glo1, GLS, glu, GluProRS, Glut4EF, Glyat, Glyp, Glys, GM130, Gmap, Gmer, Gmppa, GNBP3, Gnf1, Gnpat, Gnptab, gny, goe, gol, Golgin104,
Golgin245, Golgin84, Golgin97, Gp150, Gp93, Gpat4, Gpdh1, Gpo1, gpp, Gprk1, Gprk2, Gr5a, Gr63a, GramD1B, grau, grh, Grip, Grip75, Grip84, Grip91, grk, grn, grnd, gro, grp,
Grp170, grsm, Gs1, GstD1, GstE12, GstE13, GstE14, GstO1, GstT2, GstT3, Gtpx, gudu, Gug, gukh, gw, GXIVsPLA2, Gyc76C, Gycalpha99B, Gyf, gzl, H, Hacd2, Hakai, ham, hang,
Hasp, Haspin, Hat1, hay, Hcf, HDAC1, hdly, hdm, hebe, heca, Hecw, heix, Hel89B, Hem, HemK1, Hen1, heph, her, HERC2, Herc4, Herp, Hers, Hex-A, Hexo2, hfp,
HINT1, HIP, HIP-R, Hip1, Hipk, Hira, His2Av, His3.3A, His3.3B, His3:CG31613, His4:CG31611, HisCl1, HisRS, hiw, Hk, HLH4C, Hmbs, Hmgcl, Hmgcr, HmgD, Hmgs, HmgZ, Hml, Hmr, Hmt-1,
Hmt4-20, Hnf4, hng1, hng2, HnRNP-K, Ho, hop, how, HP1b, HP1c, HP1D3csd, Hpf1, Hph, hpo, hppy, Hpr1, hpRNA:CR18854, HPS1, Hr39, Hr78, Hrb87F, Hrb98DE, hrg, hrm, Hrs,
hry, Hs2st, Hs6st, Hsc20, Hsc70-3, Hsc70-4, Hsc70-5, Hsdl2, Hsp110, Hsp26, Hsp60A, Hsp68, Hsp83, HSPC300, htk, HtrA2, hts, htt, Hus1-like, HUWE1, hwt, hyd, Hydr1, Hydr2, hyx,
I-2, ICA69, Ice2, icln, ics, ida, idc, Ide, Idgf3, Idh, Idh3a, Idh3b, Idh3g, Idi, if, ifc, IFT20, IFT43, IFT52, IFT57, ihog, IleRS, IleRS-m, Ilk, IM18,
imd, Imp, Impbeta11, ImpE3, ImpL2, inaE, inc, Incenp, indra, Indy, Ing3, Ino80, Inos, INPP5E, InR, insc, IntS10, IntS11, IntS12, IntS14, IntS6, IntS8, Invadolysin, Ip259, IP3K1,
IP3K2, Ip6k, IPIP, Ipk1, Ipp, Ir60e, Ir76a, Irc, Ire1, Irk1, Irk3, Iru, Isha, Iswi, ItgaPS5, Itgbn, ITP, Itpr, jagn, janA, janB, jar, Jarid2, Jasper, jb,
jdp, jet, Jheh1, JhI-21, JhI-26, jigr1, jing, JMJD4, JMJD6, JMJD7, Jon65Ai, Josd, jp, Jra, jub, jumu, Jupiter, jvl, Jwa, KaiR1D, Kank, Kap-alpha1, Kap-alpha3, Karybeta3, Kat60,
kay, kcc, Kdm2, Kdm3, Kdm4A, Kdm4B, Kdm5, kdn, Keap1, Kebab, kek1, kek4, kek5, ken, kermit, key, Khc, Khc-73, kibra, Kif3C, kipf, kis, kkv, klar, Klp10A,
Klp31E, Klp68D, Klp98A, klu, Kmn1, ko, koi, Kots, Kpc2, Kr-h2, kra, kri, krimp, KrT95D, krz, ksh, kst, Ku80, Kua, kug, kuk, Kul, kune, kuz, Kyat,
l(1)10Bb, l(1)G0004, l(1)G0196, l(1)G0289, l(1)G0320, l(2)05714, l(2)34Fd, l(2)dtl, l(2)gd1, l(2)gl, l(2)k05819, l(2)k09022, l(2)k09848, l(2)k09913, l(2)k10201, l(2)k14505, l(2)SH0834, l(3)04053, l(3)05822, l(3)73Ah, l(3)76BDm, l(3)mbn, l(3)mbt, l(3)psg2, La,
Lac, lace, lama, Lamtor2, Lamtor4, LanA, LanB1, LanB2, lap, Lap1, Lar, lark, larp, Larp4B, Larp7, Lasp, lawc, lbk, LBR, Lcp9, ldbr, lds, Leash, lectin-22C, lectin-24Db,
lectin-28C, Lerp, LeuRS-m, levy, lili, lilli, Lim1, lin, Lint-1, Lint-O, Lipt1, Lipt2, Lk6, Lkb1, lmgA, lmgB, Lmpt, lncRNA:CR30055, lncRNA:CR31044, lncRNA:CR31840, lncRNA:CR32027, lncRNA:CR32368, lncRNA:CR32582, lncRNA:CR33963, lncRNA:CR42657,
lncRNA:CR42861, lncRNA:CR42862, lncRNA:CR43130, lncRNA:CR43144, lncRNA:CR43459, lncRNA:CR43626, lncRNA:CR43650, lncRNA:CR43651, lncRNA:CR43685, lncRNA:CR43686, lncRNA:CR43808, lncRNA:CR43830, lncRNA:CR43857, lncRNA:CR43900, lncRNA:CR43907, lncRNA:CR43911, lncRNA:CR43958, lncRNA:CR43989, lncRNA:CR43995, lncRNA:CR44032, lncRNA:CR44068, lncRNA:CR44078, lncRNA:CR44092, lncRNA:CR44103, lncRNA:CR44127,
lncRNA:CR44172, lncRNA:CR44206, lncRNA:CR44209, lncRNA:CR44274, lncRNA:CR44276, lncRNA:CR44294, lncRNA:CR44299, lncRNA:CR44316, lncRNA:CR44331, lncRNA:CR44392, lncRNA:CR44410, lncRNA:CR44415, lncRNA:CR44440, lncRNA:CR44441, lncRNA:CR44444, lncRNA:CR44458, lncRNA:CR44463, lncRNA:CR44503, lncRNA:CR44517, lncRNA:CR44526, lncRNA:CR44528, lncRNA:CR44536, lncRNA:CR44539, lncRNA:CR44589, lncRNA:CR44620,
lncRNA:CR44662, lncRNA:CR44667, lncRNA:CR44679, lncRNA:CR44726, lncRNA:CR44727, lncRNA:CR44733, lncRNA:CR44759, lncRNA:CR44762, lncRNA:CR44763, lncRNA:CR44784, lncRNA:CR44805, lncRNA:CR44809, lncRNA:CR44814, lncRNA:CR44825, lncRNA:CR44826, lncRNA:CR44831, lncRNA:CR44885, lncRNA:CR44895, lncRNA:CR44938, lncRNA:CR44945, lncRNA:CR44966, lncRNA:CR44985, lncRNA:CR44986, lncRNA:CR44994, lncRNA:CR44999,
lncRNA:CR45018, lncRNA:CR45165, lncRNA:CR45181, lncRNA:CR45183, lncRNA:CR45187, lncRNA:CR45215, lncRNA:CR45217, lncRNA:CR45221, lncRNA:CR45267, lncRNA:CR45277, lncRNA:CR45297, lncRNA:CR45298, lncRNA:CR45321, lncRNA:CR45400, lncRNA:CR45404, lncRNA:CR45421, lncRNA:CR45422, lncRNA:CR45433, lncRNA:CR45438, lncRNA:CR45444, lncRNA:CR45463, lncRNA:CR45472, lncRNA:CR45474, lncRNA:CR45517, lncRNA:CR45530,
lncRNA:CR45632, lncRNA:CR45638, lncRNA:CR45639, lncRNA:CR45650, lncRNA:CR45660, lncRNA:CR45668, lncRNA:CR45684, lncRNA:CR45717, lncRNA:CR45805, lncRNA:CR45823, lncRNA:CR45937, lncRNA:CR45939, lncRNA:CR45962, lncRNA:CR45973, lncRNA:CR46006, lncRNA:CR46075, lncRNA:CR46085, lncRNA:CR46257, lncRNA:CR46258, lncRNA:Hsromega, lncRNA:roX1, lncRNA:yar, Lnk, Lnpk, lobo,
loco, lok, lola, lolal, lost, Lpin, LpR2, Lpt, lqf, Lrch, LRP1, Lrp4, Lrpprc2, LRR, Lrr47, Lrrk, Lsd-1, Lsd-2, Lsm10, Lsm11, Lsm12a, LSm3, LSm7, lsn, Lst8,
Ltn1, LTV1, lute, lwr, LysB, LysRS, LysX, Lztr1, m-cup, M7BP, Mad1, mad2, maf-S, Maf1, MAGE, Magi, mago, magu, mahj, mam, MAN1, Manf, Map205, Map60, MAPk-Ak2,
Mapmodulin, Marc, Marf1, mars, mask, Mat1, Mat89Ba, mats, Mau2, mbc, Mbs, mbt, Mccc1, Mccc2, Mcm2, Mcm3, Mcm6, Mcm7, Mco4, Mcr, MCU, Mdh1, Mdh2, mdu, mdy,
me31B, MED1, MED10, MED15, MED19, MED21, MED22, MED23, MED24, MED25, MED30, MED31, MED4, MED6, Mef2, mEFG1, mEFTs, Megf8, mei-38, mei-P22, mei-P26, mei-S332, mei-W68, Meics, meigo,
Mekk1, melt, Meltrin, Membrin, Men, Men-b, MEP-1, Mes2, MESK2, MESR3, MESR4, MESR6, MetRS-m, Mettl14, Mettl2, Mettl3, Mettl4, mew, Mfap1, mfas, Mfe2, mfr, mfrn, MFS10, MFS15,
MFS16, MFS17, MFS18, MFS3, Mgat1, Mgat2, Mgat3, Mgat4a, mge, mgl, Mgtor, mh, Mhcl, Mi-2, mia, mib1, mib2, Mic26-27, MICAL-like, mIF2, mIF3, milt, mim, Mink, mio,
mip120, mip40, miple2, Mipp2, mir-1008, mir-11182, mir-14, mir-2501, mir-279, mir-282, mir-303, mir-308, mir-317, mir-318, mir-34, mir-3641, mir-3643, mir-3645, mir-4910, mir-4918, mir-4949, mir-4968, mir-4974, mir-4978, mir-4980,
mir-4981, mir-4985, mir-8, mir-9377, mir-9380, mir-9384, mir-966, mir-982, mir-986, mir-994, mir-995, mir-ban, Miro, Mitofilin, mkg-p, MKP-4, Mkp3, Mkrn1, Mks1, Mlc-c, mld, mldr, Mlh1, Mmp1, Mms19,
mms4, mmy, mnb, mnd, MnM, Mnn1, Mnr, Mo25, Mob2, Mob4, Moca-cyp, Mocs1, Mocs2A, Mocs2B, mod, mod(mdg4), modSP, Moe, Mondo, moody, mor, mora, Mov10, MP1, Mpc1,
Mpcp2, Mps1, mre11, mri, mrj, Mrm2, Mrp4, mRpL1, mRpL11, mRpL12, mRpL13, mRpL14, mRpL18, mRpL2, mRpL22, mRpL23, mRpL28, mRpL30, mRpL32, mRpL33, mRpL34, mRpL35, mRpL38, mRpL4, mRpL41,
mRpL42, mRpL43, mRpL45, mRpL47, mRpL48, mRpL49, mRpL50, mRpL52, mRpL53, mRpL54, mRpL55, mRpL9, mRpS11, mRpS14, mRpS16, mRpS18A, mRpS18B, mRpS18C, mRpS25, mRpS28, mRpS30, mRpS33, mRpS34, mRpS35, mRpS6,
mrt, Mrtf, msb1l, MSBP, msd5, msi, msk, msl-1, msl-2, msn, Msp300, msps, Mst36Fa, Mt2, Mtap, mtd, mTerf3, MTF-1, mtgo, Mthfs, mthl1, mthl10, mthl14, mthl15, mthl2,
mthl3, mthl7, mthl9, Mtmr6, MtnA, mTor, Mtp, Mtpalpha, MTPAP, Mtpbeta, mts, mtsh, mtSSB, mTTF, mu2, mub, muc, mud, Mul1, Mulk, Mur11Da, mus301, mus81, muskelin, Muted,
Mvb12, Mvd, Mvk, Mvl, mxc, Myb, Mybbp1A, Myc, myd, Myd88, myo, Myo31DF, Myo61F, MYPT-75D, mys, Myt1, N, Naa15-16, Naa20A, Naa30A, Naa35, Naa40, Naa80, Nab2, Nacalpha,
nAChRbeta3, NaCP60E, Nadk1b, Nadk2, Nagk, Naglu, nahoda, nan, nanos, NANS, Nap1, NaPi-III, Naprt, Nasp, NAT1, Naus, Naxe, NC2alpha, Nca, ncd, nclb, ncm, ND-13A, ND-13B, ND-15,
ND-23, ND-24, ND-39, ND-42, ND-51, ND-75, ND-B12, ND-B14.5A, ND-B14.5B, ND-B14.7, ND-B15, ND-B16.6, ND-B17, ND-B18, ND-B22, ND-B8, ND-MWFE, ND-PDSW, ND-SGDH, Ndc1, Ndc80, Ndf, NdufA3, neb, Neb-cGP,
nebu, Nedd4, Nedd8, nej, Nelf-A, Nelf-E, Nemp, nemy, nenya, Neos, Nep1, Nep7, Nepl4, Nepl8, nero, NetA, neur, Nf-YA, Nf-YB, Nf-YC, Nf1, NFAT, Nhe3, NHP2, NijB,
Nin, ninaB, NiPp1, Nipsnap, NitFhit, NK7.1, NKAIN, NLaz, Nlp, nmd, Nmda1, nmdyn-D6, nmdyn-D7, nmo, Nmt, Nnf1a, Nnk, Noc3, nod, noi, nolo, nom, Non1, Non2, nonA,
nonA-l, Nop10, Nop17l, nop5, Nop56, nopo, Nopp140, nord, norpA, Nos, Nost, not, Not1, Not3, Np, NP15.6, Npc2b, Npc2e, Nph, Npl4, Nrg, Nrt, nrv1, nrv2, nrv3,
Nrx-1, Nrx-IV, Ns1, Ns3, NSD, Nse1, Nsf2, nsl1, nst, Nt5b, Nt5c, Ntan1, ntc, Ntf-2, Ntf-2r, Nthl1, Ntmt, NTPase, NtR, Nuak, Nubp2, NUCB1, nudC, nudE, nuf,
Nuf2, Nufip, Nulp1, numb, Nup153, Nup154, Nup188, Nup205, Nup214, Nup35, Nup37, Nup43, Nup44A, Nup54, Nup58, Nup62, Nup93-1, Nup98-96, Nurf-38, nwk, nxf2, Nxf3, nxf4, Nxt1, oaf,
Oatp30B, Oatp74D, obe, Obp47b, Obp93a, Obp99b, oc, ocm, Ocrl, Oda, Oga, Ogdh, olf186-M, olf413, Oli, omd, ome, Opbp, opm, or, Or63a, Or67b, Or71a, Orai, orb,
orb2, Orc2, Orc3, Orc4, Orc5, Orcokinin, ORMDL, Orp8, osa, Osbp, Oseg1, Oseg2, Oseg5, osi, Osi2, Osi8, OstDelta, Ostgamma, osy, otk2, out, ox, OXA1L, oys, p120ctn,
p23, p24-1, P32, p38a, p38b, p47, p53, P58IPK, P5CDh1, P5cr, P5cr-2, pAbp, Pabp2, pad, Paf-AHalpha, Paics, pain, Paip2, Pak, Pak3, Pal1, pan, PAN2, PAN3, papi,
PAPLA1, Papss, par-1, par-6, Paris, park, parvin, pasi1, pasi2, Pask, Past1, Pat1, path, Patj, Patr-1, Patronin, Patsas, pav, Pax, Pbgs, pbl, Pbp49, Pc, Pcd, pch2,
Pcif1, pck, Pcmt, PCNA2, pcs, pcx, Pcyt1, PDCD-5, Pdcd4, Pde11, Pde8, Pde9, pdgy, Pdhb, Pdk, Pdk1, Pdrg1, Pdss2, PDZ-GEF, pea, Pef, PEK, pelo, Pep, pes,
Pex1, Pex10, Pex13, Pex14, Pex16, Pex19, Pex3, Pex5, Pez, Pfas, Pfdn1, Pfdn5, Pfk, Pfrx, Pgant1, Pgant4, Pgant5, Pgant6, Pgant9, PGAP5, Pgd, Pgi, Pgk, Pglym78, PGRP-LA,
PGRP-LD, PGRP-LE, PGRP-LF, PGRP-SA, ph-d, ph-p, Phae1, Phb1, PheRS-m, Phf7, PhKgamma, Phm, phr6-4, Phs, phtf, phyl, PI31, Pi3K21B, Pi3K68D, Pi3K92E, Pi4KIIalpha, Pi4KIIIalpha, pic, PICK1, pico,
Pif1, Pif1A, Pif1B, PIG-B, PIG-M, PIG-N, PIG-O, PIG-P, PIG-Q, PIG-T, PIG-Wa, PIG-Wb, PIG-X, PIG-Z, pigeon, pigs, Pink1, Pino, pins, pinta, pio, pippin, pira, Pisd, pit,
Pits, Pitslre, piwi, pk, Pka-C1, Pka-C3, Pka-R1, Pka-R2, pkaap, Pkc98E, Plc21C, PLCXD, Pldn, Plekhm1, PlexA, PlexB, Pli, pll, Plod, Plp, plu, plum, plx, Plzf, PMCA,
Pmi, Pms2, Pmvk, Pngl, PNKP, PNPase, pnr, pnt, pnut, Poc1, pod1, poe, Pof, PolA1, PolA2, POLDIP2, PolE1, PolE2, PolE4, PolI, polo, PolQ, Polr1B, Polr1E, Polr1H,
Polr2A, Polr2B, Polr2F, Polr2H, Polr2I, Polr2K, Polr2L, Polr3E, Polr3H, PolrMT, PolZ1, PolZ2, Pomp, pon, Pop1, Pop2, Pop4, Pop5, porin, Pp1-87B, Pp1alpha-96A, Pp2B-14D, Pp2C1, Ppa, ppan,
Ppcdc, Ppcs, PpD3, Pph13, ppk29, ppk5, PPP4R2r, pps, Ppt2, PpV, pr, prage, PRAS40, Prat, prd1, pre-mod(mdg4)-AA, pre-mod(mdg4)-AB, pre-mod(mdg4)-AD, pre-mod(mdg4)-AE, pre-mod(mdg4)-C, pre-mod(mdg4)-E, pre-mod(mdg4)-N, pre-mod(mdg4)-O, pre-mod(mdg4)-U, pre-mod(mdg4)-V,
pre-mod(mdg4)-W, pre-mod(mdg4)-X, pre-mod(mdg4)-Y, prel, Prestin, prg, Prim1, Prim2, primo-1, Prip, PRL-1, Proc-R, prod, promL, Prosalpha4, Prosalpha5, Prosap, Prosbeta1, Prosbeta2R2, Prosbeta3, Prosbeta5, Prosbeta7, Prp16, Prp3, Prp38,
Prp39, Prp8, Prtl99C, Prx2, Prx4, Prx6a, ps, Psa, Psc, Psf2, Psf3, Psi, psidin, psq, pst, Pstk, ptc, pths, Ptip, PTP-ER, Ptp10D, Ptp4E, Ptpmeg, Ptth, puc,
puf, pug, pum, puml, Pur-alpha, Pus1, Pvf2, Pvr, px, pxb, Pxt, pyd, Pym, pyr, Pyroxd1, pzg, QIL1, qkr58E-1, qkr58E-2, qkr58E-3, qless, qm, Qsox1, r, r-l,
r2d2, Rab1, Rab14, Rab19, Rab2, Rab23, Rab26, Rab27, Rab30, Rab32, Rab3GAP1, Rab4, Rab40, Rab5, Rab6, Rab8, Rab9, Rabex-5, RabGGTa, RabGGTb, RabX6, Rack1, Rad1, Rad51D, Rae1,
Raf, RAF2, RagA-B, RagC-D, Rai1, Rala, RalGPS, Ran, Ranbp16, Ranbp21, RanBP3, RanGAP, ranshi, Rap1, Rap2l, RapGAP1, raptor, ras, Ras64B, RasGAP1, raskol, rasp, Rassf, Ravus, raw,
Rb97D, Rbf, Rbf2, Rbfox1, Rbm13, Rbpn-5, Rbsn-5, Rca1, Rcc1, Rcd-1, Rcd1, Rcd2, Rcd4, Rcd5, rdgA, rdgB, rdgBbeta, Rdh1, rdx, Reck, RecQ4, RecQ5, ReepA, ReepB, Reepl1,
ref(2)P, Ref1, REG, Reg-2, Reg-5, Regnase-1, regucalcin, Remo, rempA, Reph, Reps, REPTOR-BP, Rev1, RfC3, RfC38, RfC4, RFeSP, Rfk, Rfx, rg, Rgk2, Rgl, rgn, rgr, Rh4,
Rh5, Rhau, rhea, Rheb, rho, rho-6, rho-7, Rho1, RhoBTB, RhoGAP100F, RhoGAP18B, RhoGAP19D, RhoGAP54D, RhoGAP68F, RhoGAP71E, RhoGAP93B, RhoGEF3, RhoL, RhoU, Ric, RIC-3, ric8a, Rif1, rig, Rilpl,
Rim2, rin, RIOK1, RIOK2, Rip11, Ripalpha, Rlip, RluA-2, Rm62, RNASEK, RNaseMRP:RNA, RNaseX25, Rnb, Rnf11, Rnf146, rnh1, Rnp4F, RnrL, RnrS, ro, robo1, robo2, Roc1a, Roc2, Roe1,
rogdi, roh, Rok, rols, Rop, roq, rost, row, RPA1, Rph, Rpi, rpk, RpL10, RpL10Ab, RpL11, RpL12, RpL13, RpL13A, RpL14, RpL15, RpL17, RpL18, RpL18A, RpL19, RpL21,
RpL22, RpL23, RpL23A, RpL24, RpL24-like, RpL26, RpL27, RpL27A, RpL28, RpL29, RpL3, RpL30, RpL31, RpL32, RpL34a, RpL34b, RpL35A, RpL36, RpL36A, RpL37-1, RpL37A, RpL38, RpL39, RpL4, RpL41,
RpL5, RpL6, RpL7, RpL7-like, RpL7A, RpL8, RpL9, RpLP0, RpLP1, RpLP2, Rpn1, Rpn10, Rpn13, Rpn2, Rpn5, Rpn6, Rpn9, Rpp14a, Rpp20, Rpp30, RpS10a, RpS10b, RpS11, RpS13, RpS14a,
RpS14b, RpS15, RpS15Aa, RpS15Ab, RpS16, RpS17, RpS18, RpS19a, RpS19b, RpS2, RpS20, RpS21, RpS23, RpS25, RpS26, RpS27, RpS27A, RpS28a, RpS28b, RpS29, RpS3, RpS30, RpS3A, RpS4, RpS5a,
RpS5b, RpS6, RpS7, RpS8, RpS9, Rpt1, Rpt2, Rpt4, Rpt5, Rpt6, Rrp4, Rrp42, Rrp45, Rrp5, Rrp6, Rs1, Rsbp15, Rsf1, Rsph1, Rtca, RtcB, Rtel1, rtet, Rtf1, RtGEF,
Rtnl1, Rtnl2, rtv, Rubicon, rumi, rump, rush, rut, RYBP, RyR, S, S2P, S6k, S6kII, S6KL, SAK, sals, Sam-S, Samtor, Samuel, Sans, Sap-r, Sap130, Sap30, Sap47,
Sar1, Sara, Sarm, Sas-4, Sas10, sax, Saysd1, sba, Sbat, Sbds, Sbf, sbm, Sbp2, Sc2, SC35, SCaMC, Scamp, scaRNA:MeU5-C46, scaRNA:MeU5-G38, scat, SCCRO3, sced, scf, Scgalpha, Scgbeta,
schlank, Scm, scny, scra, scramb1, scrib, Scsalpha1, ScsbetaA, ScsbetaG, scu, scyl, sd, Sdc, SdhA, Sdhaf3, SdhB, SdhBL, SdhC, SdhD, sds22, sdt, sea, Sec10, Sec13, Sec15,
Sec22, Sec24AB, Sec24CD, Sec31, Sec61alpha, Sec61beta, Sec61gamma, Sec63, Sec71, Sec8, Secp43, SecS, sei, sel, SelG, SelR, Sem1, Sema1a, Sema2a, Sema5c, senju, Septin1, Septin4, SERCA, Serinc,
SerRS-m, SerT, sesB, Sesn, Set, Set2, Setd3, Setx, SF2, Sf3a1, Sf3a2, Sf3b2, Sf3b3, Sfmbt, Sfp24F, Sfp26Ad, Sfxn2, Sgf11, Sgf29, sgg, sgl, sgll, Sgs3, Sgt, Sgt1,
Sh3beta, SH3PX1, Shab, shams, Shawn, Shc, shep, shg, shi, Shmt, shn, shot, shrb, Shrm, shtd, shu, shv, sicily, sick, side-II, sigmar, Sik3, Sil1, sima, simj,
Sin3A, sina, sip2, sip3, Sirt1, Sirt2, Sirt4, Sirup, Six4, siz, skd, Ski6, Skp2, SkpA, SkpB, sktl, sky, sl, Slbp, Slc25A46a, SLC5A11, Sld5, sle, Slh, sli,
SLIRP1, sll, Slmap, slmb, slmo, Slu7, slv, slx1, smash, SMC1, SMC2, SMC6, SmD2, SmD3, SmE, SmF, smg, Smg6, smog, Smox, smp-30, Sms, Smurf, Smyd4-4, Smyd5,
sn, Snap24, Snap25, sncRNA:204, sncRNA:641, sncRNA:649, sncRNA:CR43603, SNF4Agamma, Snm1, sno, Snoo, snoRNA:185, snoRNA:229, snoRNA:2R:9445205, snoRNA:2R:9445410, snoRNA:CG31191-a, snoRNA:Dek-a, snoRNA:M, snoRNA:Me18S-A425, snoRNA:Me18S-A469, snoRNA:Me18S-C1096, snoRNA:Me18S-C1366, snoRNA:Me18S-C1831, snoRNA:Me18S-C1968, snoRNA:Me18S-C419,
snoRNA:Me28S-A1322, snoRNA:Me28S-A2113, snoRNA:Me28S-A774a, snoRNA:Me28S-A774b, snoRNA:Me28S-A982a, snoRNA:Me28S-C2645a, snoRNA:Me28S-C2645b, snoRNA:Me28S-C2645c, snoRNA:Me28S-C3227a, snoRNA:Me28S-C3227b, snoRNA:Me28S-G2173, snoRNA:Me28S-G3081a, snoRNA:Me28S-G3255a, snoRNA:Me28S-G980, snoRNA:Me28S-U1848, snoRNA:Me28S-U2134a, snoRNA:Me28S-U2134b, snoRNA:Me28S-U3344a, snoRNA:Or-aca2, snoRNA:Or-aca4, snoRNA:Or-aca5, snoRNA:Or-CD11a, snoRNA:Or-CD11b, snoRNA:Or-CD11c, snoRNA:Or-CD8,
snoRNA:Psi18S-1086, snoRNA:Psi18S-1275, snoRNA:Psi18S-1295, snoRNA:Psi18S-176, snoRNA:Psi18S-920, snoRNA:Psi28S-1153, snoRNA:Psi28S-1175a, snoRNA:Psi28S-1232, snoRNA:Psi28S-2444, snoRNA:Psi28S-2648, snoRNA:Psi28S-2949, snoRNA:Psi28S-3327a, snoRNA:Psi28S-3342, snoRNA:Psi28S-3405a, snoRNA:SC35-b, snoRNA:U3:9B, snoRNA:U49:66Da, snoRNA:U49:66Db, Snp, sNPF, snRNA:7SKa, snRNA:LU, snRNA:U12, snRNA:U1:21D, snRNA:U1:82Eb,
snRNA:U1:95Ca, snRNA:U4:39B, snRNA:U5:63BC, snRNA:U6:96Ac, snRNP-U1-70K, snRNP-U1-C, SNRPG, Snx1, Snx16, Snx17, Snx27, Snx3, snz, so, Socs16D, Socs36E, sofe, sog, solo, Son, Sos, Sou, sowah, Sox102F, Sox14,
SP1173, sp3, spag, SPARC, spartin, spas, Spase12, Spase22-23, Spc105R, Spc25, spd-2, spdi, SpdS, Spec2, spel1, spen, Spf30, spg, Spg7, spi, spict, spidey, spin, Spindly, spir,
spirit, Sply, Spn, spn-A, spn-B, spn-E, spn-F, Spn27A, Spn28Db, Spn42Db, Spn42Dc, Spn77Bb, Spn88Ea, Spn88Eb, SPoCk, spoon, Spp, SppL, Spps, Spred, spri, Sps1, Sps2, Spt, Spt-I,
Spt20, spt4, Spt6, Spt7, sqd, sqh, squ, sra, Sras, Src64B, SREBP, Srg3, srl, Srlp, srp, Srp14, Srp19, Srp54k, SrpRalpha, Srrm1, Srrm234, Srx, Sry-alpha, Sry-beta, Sry-delta,
Ssadh, Ssdp, Sse, ssp2, ssp3, SsRbeta, Ssu72, sta, Stacl, stai, Start1, stas, Stat92E, stc, stck, ste24a, step, stg, sti, stil, Stim, Sting, Stip1, stl, stmA,
Stoml2, strat, Strica, Strip, Strump, Stt3B, STUB1, sturkopf, stwl, stx, sty, Su(dx), Su(fu), Su(Tpl), Su(var)2-10, Su(var)2-HP2, Su(var)3-3, Su(var)3-7, su(w[a]), Su(z)2, sub, subdued, Sulf1, Sumo, sunn,
superdeath, Sur-8, Surf4, sut1, SuUR, Suv3, Svil, svr, sw, SWIP, Swip-1, Sws1, Swt1, sxc, Sxl, Syb, Syn2, Synd, Syngr, Syp, Syt14, Syt4, Syx16, Syx17, Syx18,
Syx1A, Syx6, Syx7, T48, Tab2, tacc, Tace, Taf1, Taf12, TAF1B, TAF1C-like, Taf2, Taf3, Taf4, Taf6, Taf8, Taf9, tai, Tailor, Tak1, Taldo, Tango10, Tango11, Tango2, Tango5,
Tango9, tank, tant, tapas, Tapdelta, tara, Targ3, Task6, Task7, tau, Taz, Tbc1d15-17, Tbc1d22, TBC1D5, Tbc1d8-9, Tbca, Tbcb, Tbcc, Tbcd, Tbce, Tbh, Tbp, TBPH, Tcs3, Tcs5,
Tcs6, Tctp, Tdg, Tdrd3, tea, tef, tefu, Teh1, tei, tej, Tektin-C, Ten-a, Ten-m, Tep2, Tep3, Tes, Tet, tex, Tfb1, TfIIA-L, TfIIA-S, TfIIB, TfIIEalpha, TfIIS, Tg,
Tgi, tgo, THADA, tHMG1, tHMG2, thoc5, thoc6, Thor, thr, ThrRS, Tie, Tif-IA, Tig, Tim10, Tim17b, Tim17b1, Tim23, Tim8, Tim9b, timeout, Tina-1, tinc, Tip60, Tis11, tko,
Tlk, Tm1, TM4SF, TM9SF3, TM9SF4, Tmem18, Tmem214, TMEM216, Tmem43, Tmep, Tmf, Tmhs, tmod, Tmtc3, tna, Tnks, Tob, toc, tok, Toll-7, Tollo, Tom20, Tom40, Tom7, Tom70,
Tomosyn, Top1, Top2, Top3beta, tos, tow, TP53INP, Tpc1, Tpi, TpnC73F, TppII, Tpr2, Tpst, Tpt, tra, tral, TRAM, trbd, trbl, trc, Trc8, Tre1, Treh, trem, Trf2,
Trf4-1, Trf4-2, trh, trio, Trissin, Trl, Trmt112, Trmt6, Trmt61, tRNA:Ala-AGC-2-1, tRNA:Ala-AGC-2-6, tRNA:Ala-AGC-2-7, tRNA:Ala-AGC-2-8, tRNA:Ala-CGC-1-1, tRNA:Ala-CGC-1-2, tRNA:Ala-CGC-1-3, tRNA:Ala-TGC-1-1, tRNA:Ala-TGC-2-1, tRNA:Arg-ACG-1-3, tRNA:Arg-ACG-1-4, tRNA:Arg-TCT-1-1, tRNA:Asn-GTT-1-1, tRNA:Asn-GTT-1-3, tRNA:Asp-GTC-1-4, tRNA:Asp-GTC-1-5,
tRNA:Glu-CTC-2-3, tRNA:Glu-TTC-1-4, tRNA:Gly-GCC-1-13, tRNA:Gly-TCC-1-2, tRNA:His-GTG-1-1, tRNA:His-GTG-1-2, tRNA:His-GTG-1-3, tRNA:His-GTG-1-4, tRNA:His-GTG-2-1Psi, tRNA:Ile-AAT-1-1, tRNA:Ile-AAT-1-3, tRNA:Ile-AAT-1-4, tRNA:Ile-AAT-1-5, tRNA:Ile-AAT-1-6, tRNA:Ile-AAT-1-8, tRNA:Ile-TAT-1-1, tRNA:Ile-TAT-1-2, tRNA:iMet-CAT-1-4, tRNA:iMet-CAT-1-5, tRNA:Leu-CAA-2-1, tRNA:Leu-CAA-2-3, tRNA:Lys-CTT-1-1, tRNA:Lys-CTT-1-5, tRNA:Met-CAT-1-1, tRNA:Phe-GAA-1-4,
tRNA:Phe-GAA-1-5, tRNA:Phe-GAA-1-6, tRNA:Pro-CGG-2-3, tRNA:Pro-TGG-1-1, tRNA:Pro-TGG-1-5, tRNA:Ser-GCT-1-1, tRNA:Ser-GCT-2-4, tRNA:Ser-GCT-2-5, tRNA:Ser-TGA-1-1, tRNA:Ser-TGA-2-1, tRNA:Thr-AGT-1-4, tRNA:Thr-AGT-1-7, tRNA:Trp-CCA-2-2, tRNA:Trp-CCA-2-4, tRNA:Trp-CCA-2-5, tRNA:Trp-CCA-2-6, tRNA:Tyr-GTA-1-7, tRNA:Tyr-GTA-1-8, tRNA:Val-AAC-2-4, tRNA:Val-CAC-1-1, Trp1, Trpgamma, Trpm, TrpRS, Trs20,
trsn, trus, trx, Trx2, Trxr1, TrxT, Try29F, Ts, Tsc1, Tsen34, TSG101, Tsp26A, Tsp39D, Tsp42Ed, Tsp42Ee, Tsp42Ef, Tsp42El, Tsp66E, Tsp86D, Tsp96F, Tspo, tsr, Tsr1, Ttc19, Ttc7,
Tti1, ttk, TTLL12, TTLL15, TTLL4A, TTLL4B, TTLL5, ttv, tty, tub, tud, tum, tun, tw, twe, tweek, twit, twr, tws, twz, tx, Txl, tyf, TyrRS, TyrRS-m,
tzn, U2A, U2af38, U2af50, U3-55K, Uba1, Uba2, Uba3, Uba5, Ubc2, Ubc4, Ubc6, UbcE2H, Ube3a, Ube4B, Ubi-p5E, Ubi-p63E, ubl, Ubr1, Ubr3, Uch-L5, Uck, udd, udt, Uev1A,
Ufc1, Ufd1, Ufd4, Ufl1, Ugt303B2, Ugt316A1, Ugt36A1, Ugt49B1, Uhg1, Uhg3, Uhg4, Uhg5, Uhg8, UK114, Ulp1, unc, unc-104, Unc-115a, unc-119, unc-13, unc-5, Unc-76, uncNacbeta, unk, Unr,
upd3, Upf1, Upf2, Upf3, UQCR-11, UQCR-14, UQCR-6.4, UQCR-C1, UQCR-C2, UQCR-Q, Uros1, Use1, ush, usp, Usp1, Usp10, Usp12-46, Usp14, Usp15-31, Usp16-45, Usp2, Usp32, Usp47, Usp5, Usp7,
Utx, Uxs, uzip, ValRS, Vamp7, Vang, vap, Vap33, vari, vas, velo, Vha100-2, Vha13, Vha14-1, Vha16-1, Vha16-5, Vha26, Vha36-1, Vha55, Vha68-2, VhaAC39-1, VhaAC39-2, VhaAC45, VhaM9.7-a, VhaM9.7-b,
VhaM9.7-c, VhaPPA1-1, Vhl, vib, vig, vig2, vih, vimar, Vinc, vis, vkg, vlc, vls, Vm32E, Vml, Vps13, Vps16A, Vps16B, Vps2, Vps20, Vps24, Vps28, Vps33B, Vps35, Vps37B,
Vps52, Vps53, vret, Vrp1, vsg, vtd, Vti1a, wac, wake, wal, wap, wapl, WASp, waw, wcy, wdb, wde, wdn, Wdr24, Wdr62, WDR79, Wdr82, Wdr92, wech, Wee1,
wek, wgn, whd, wkd, wls, wmd, wnd, Wnk, Wnt4, Wnt5, woc, wol, wrm1, wrm2, WRNexo, Wsck, wts, wuho, Wwox, X11L, X11Lbeta, xit, Xpac, XRCC1, Xrp1,
yata, yellow-c, yem, Yip1d1, yip2, yki, Ykt6, YL-1, YME1L, Yod1, Ypel, yps, yrt, Ythdc1, Ythdf, ytr, yuri, z, Zaf1, ZAP3, zda, Zdhhc8, zetaCOP, zf30C, zfh1,
Zfrp8, Zif, Zip102B, Zip48C, Zip88E, Zip89B, Zip99C, ZIPIC, Ziz, Zmynd8, Zn72D, ZnT41F, ZnT63C, ZnT77C, ZnT86D, zpg, zuc, Zw, Zwilch

Factor: l(3)mbt (lethal (3) malignant brain tumor)
